GO term: positive regulation of rRNA processing
Species: Homo sapiens
Database: Gene Ontology annotations
Description: Any process that activates or increases the frequency, rate or extent of rRNA processing.
Identifier: GO:2000234
Parent terms: is a positive regulation of RNA metabolic process; is a regulation of rRNA processing
Regulates: positively regulates rRNA processing
Aspect: biological process
Evidence codes: IBA biological aspect of ancestor; IDA direct assay; IMP mutant phenotype; NAS non-traceable author statement

Genes annotated directly (13):
- HEATR1 (HEAT repeat containing 1): involved in, IMP PMID:17699751
- WDR75 (WD repeat domain 75): involved in, IMP PMID:17699751; IBA
- DIMT1 (DIM1 rRNA methyltransferase and ribosome maturation factor): involved in, IMP PMID:25851604
- TRMT112 (tRNA methyltransferase activator subunit 11-2): involved in, IMP PMID:25851604
- RIOK2 (RIO kinase 2): involved in, IDA PMID:19564402
- UTP15 (UTP15 small subunit processome component): involved in, IMP PMID:17699751
- RIOK1 (RIO kinase 1): involved in, NAS PMID:20159986; IMP PMID:22072790
- COPRS (coordinator of PRMT5 and differentiation stimulator): involved in, NAS PMID:33624332
- SIRT7 (sirtuin 7): involved in, IDA PMID:26867678
- PRMT5 (protein arginine methyltransferase 5): involved in, NAS PMID:20159986; NAS PMID:33624332
- WDR43 (WD repeat domain 43): involved in, IMP PMID:17699751
- BUD23 (BUD23 rRNA methyltransferase and ribosome maturation factor): involved in, IMP PMID:25851604
- WDR77 (WD repeat domain 77): involved in, NAS PMID:20159986; NAS PMID:33624332

Complexes and other annotated entities (2):
- PRMT5 methylosome complex, COPR5 variant: involved in, NAS PMID:33624332
- PRMT5 methylosome complex, RIOK1 variant: involved in, NAS PMID:20159986
